# neuromast primordium migration (GO:0048883)

Organism: Danio rerio
Source: FishEnrichr library GO Biological Process GeneRIF Predicted zscore
Set type: genes predicted for the term from their co-expression with genes already linked to it

Genes (90):
wnt5b, cad, six1b, il6st, piezo1, gna12a, tp63, prdm5, efemp2a, rhol, srgap2, kdm6ba, creb3l2, smo, cd2ap, mdka, cemip2, ackr3b, klf6a, lrp5, mespaa, ednraa, fn1a, myo1cb, col12a1b,
pdgfrb, meox1, greb1, prpf8, inppl1a, itgb1a, musk, frem1b, foxc1a, znf385c, notch3, ephb4a, mmp2, slc5a12, pkd2, akt2, crabp2a, septin9a, col12a1a, wls, jupa, spry4, mmp15b, ccdc80, dlx3b,
col18a1a, lamb1a, mmp14b, pard6gb, hspg2, zbtb16a, fzd2, hmcn2, gli2a, vclb, plod1a, fgfr1a, efnb2b, sulf1, crabp2b, quob, krt8, jam3b, fbn3, net1, cers2b, tfap2c, ephb4b, igf2bp1, yap1,
erbb2, smad1, spns2, selenon, mmp14a, pdgfra, ndrg1b, cdh2, ism1, lama1, inhbb, amotl2a, cav1, ltbp3, myod1
